# GOBP_POST_TRANSCRIPTIONAL_GENE_SILENCING

Organism: Mus musculus
Source: MSigDB 2026.2.Mm, GO biological process

post-transcriptional gene silencing

Members (412):
2010103J01Rik 4933404K08Rik 6720427I07Rik 8030442B05Rik Adar Ago1 Ago2 Ago3 Ago4 Ajuba Bcdin3d Bmp4 Celf1 Celf2 Clp1 Cnot1 Cnot6 Cnot7 Cnot8 Cul4a Dcaf12 Ddx6 Dgcr8 Dhx9 Dicer1
Dnd1 Eif4e2 Eif4enif1 Eif4g1 Eif6 Elavl1 Elob Elobl Eloc Endou Fmr1 Focad Fxr1 Gigyf2 Gm12505 Gm13648 Gm14827 Gm20732 Gm29371 Gm35368 Gtsf1 Helz Helz2 Hnf1a Il6
Limd1 Lin28a Lin28b Lincmd1 Lncppara Mael Mecp2 Mir100 Mir101a Mir101b Mir103-1 Mir103-2 Mir105 Mir106a Mir106b Mir107 Mir10a Mir10b Mir122 Mir1224 Mir1247 Mir1249 Mir124a-1 Mir124a-2 Mir124a-3
Mir1251 Mir125a Mir125b-1 Mir125b-2 Mir127 Mir129-1 Mir129-2 Mir1306 Mir130a Mir132 Mir133a-1 Mir133a-2 Mir133b Mir134 Mir135a-1 Mir135a-2 Mir135b Mir136 Mir137 Mir138-1 Mir138-2 Mir140 Mir141 Mir142 Mir142b
Mir143 Mir144 Mir145a Mir146 Mir146b Mir147 Mir148a Mir148b Mir149 Mir150 Mir151 Mir152 Mir154 Mir155 Mir15a Mir16-1 Mir16-2 Mir17 Mir17hg Mir18 Mir181a-1 Mir181a-1hg Mir181a-2 Mir181b-1 Mir181b-2
Mir181c Mir182 Mir183 Mir184 Mir185 Mir186 Mir187 Mir188 Mir18b Mir190a Mir190b Mir191 Mir1912 Mir192 Mir193a Mir193b Mir194-1 Mir194-2 Mir195a Mir196a-1 Mir196a-2 Mir196b Mir199a-1 Mir199a-2 Mir199b
Mir19a Mir19b-1 Mir19b-2 Mir1a-1 Mir1a-2 Mir1b Mir200a Mir200b Mir200c Mir203 Mir205 Mir206 Mir207 Mir208a Mir208b Mir20a Mir20b Mir210 Mir212 Mir214 Mir215 Mir216a Mir216b Mir217 Mir218-1
Mir218-2 Mir219a-1 Mir219a-2 Mir21a Mir21b Mir21c Mir221 Mir223 Mir224 Mir23a Mir23b Mir24-1 Mir24-2 Mir25 Mir26a-1 Mir26a-2 Mir26b Mir28a Mir290a Mir291a Mir291b Mir292 Mir294 Mir295 Mir296
Mir298 Mir299a Mir29a Mir29b-1 Mir29b-2 Mir29c Mir300 Mir301 Mir302a Mir302b Mir302c Mir302d Mir30a Mir30b Mir30c-1 Mir30c-2 Mir30d Mir30e Mir31 Mir3107 Mir32 Mir320 Mir322 Mir323 Mir324
Mir326 Mir327 Mir328 Mir33 Mir330 Mir331 Mir335 Mir337 Mir338 Mir339 Mir340 Mir342 Mir344 Mir344-2 Mir344b Mir344c Mir344d-1 Mir344d-2 Mir344d-3 Mir344e Mir344f Mir344g Mir344i Mir345 Mir346
Mir34a Mir34b Mir34c Mir350 Mir351 Mir361 Mir363 Mir367 Mir369 Mir370 Mir374b Mir374c Mir375 Mir377 Mir378a Mir381 Mir382 Mir383 Mir384 Mir3960 Mir409 Mir410 Mir412 Mir423 Mir425
Mir429 Mir431 Mir433 Mir434 Mir448 Mir449a Mir449b Mir449c Mir450-1 Mir450-2 Mir450b Mir451a Mir451b Mir452 Mir455 Mir463 Mir471 Mir484 Mir486 Mir487b Mir488 Mir489 Mir490 Mir491 Mir494
Mir495 Mir496a Mir497 Mir497b Mir499 Mir500 Mir501 Mir503 Mir504 Mir505 Mir511 Mir539 Mir540 Mir541 Mir542 Mir544 Mir551b Mir574 Mir582 Mir592 Mir599 Mir615 Mir652 Mir653 Mir654
Mir665 Mir668 Mir671 Mir672 Mir673 Mir674 Mir675 Mir676 Mir684-1 Mir684-2 Mir692-1 Mir7-1 Mir7-2 Mir708 Mir711 Mir744 Mir7578 Mir760 Mir761 Mir764 Mir767 Mir770 Mir7b Mir802 Mir872
Mir873a Mir874 Mir875 Mir876 Mir877 Mir879 Mir883a Mir883b Mir9-1 Mir9-2 Mir9-3 Mir92-1 Mir92-2 Mir93 Mir96 Mir98 Mir99a Mir99b Mir9b-1 Mirlet7a-1 Mirlet7a-2 Mirlet7b Mirlet7c-1 Mirlet7c-2 Mirlet7d
Mirlet7e Mirlet7f-1 Mirlet7f-2 Mirlet7g Mirlet7i Mov10 Mov10l1 Ncbp1 Ncbp2 Ncbp3 Piwil1 Piwil2 Piwil4 Pum1 Pum2 Rbm4 Rbx1 Ripk1 Stat3 Tarbp2 Tent2 Tgfb1 Tial1 Tnrc6a Tnrc6b
Tnrc6c Trim71 Trp53 Trub1 Tsn Tsnax Wtip Xpo5 Zc3h10 Zfp36 Zmpste24 Zswim8

Exact source: GO:0016441
